Organism: Homo sapiens
Source: Harmonizome dataset TISSUES Curated Tissue Protein Expression Evidence Scores
Set type: tissue
Association: protein-tissue associations by integrating evidence from manual literature curation
Measurement: association by literature curation

Genes (51):
VPS45 GPHRB USP38 CTNNAL1 DENND3 CHGA TP53I3 CIAO1 NLRP2 GOT2 PGM2 CNTLN SLC9A8 C11orf52 TMEM39A UBLCP1 NXPE2 GPHRA HOXB7 CTSE DDX19A TPM2 YIPF4 LGALS9 CRISP3
ARID1A AKAP9 TMEM35A CAPZA1 SEC11A FA2H LRRCC1 B3GNT3 OLFML3 GAST PARD3B COPA NCBP3 CDC23 ZNF385B TMEM106B GTF3C6 FOXA3 THAP1 SNX7 ELN MDM4 CALCOCO2 TCEAL3 SUMF1
CD320

Gene set: gastric mucosa
The mucous coat of the stomach. (BRENDA Tissue and Enzyme Source Ontology, BTO_0001308)
